Organism: Homo sapiens
Source: miEAA, HMDD precursor

microRNAs (2):
hsa-mir-31, hsa-mir-485

microRNA set: Cutaneous Lupus Erythematosus
